# Doxepin

Organism: Homo sapiens
Source: Harmonizome dataset DrugBank Drug Targets
Set type: drug
Association: protein-drug associations by manual literature curation
Measurement: association by literature curation

A dibenzooxepine that is 6,11-dihydrodibenzo[b,e]oxepine substituted by a 3-(dimethylamino)propylidene group at position 11. It is used as an antidepressant drug. (Chemical Entities of Biological Interest Ontology, CHEBI_4710)

Genes (24):
CHRM2, HTR2B, CHRM5, HTR6, HTR2C, HRH2, CHRM4, DRD2, ADRA2C, SLC6A4, ADRA2A, CHRM1, HTR1A, KCNH2, ADRA1D, HTR2A, CHRM3, ADRA2B, SLC6A2, HRH4, ORM1, ADRA1A, HRH1, ADRA1B

Link: http://www.drugbank.ca/drugs/DB01142
